GO term: microvillus membrane
Species: Rattus norvegicus
Database: Gene Ontology annotations
Description: The portion of the plasma membrane surrounding a microvillus.
Identifier: GO:0031528
Parent terms: is a cell projection membrane; part of microvillus
Aspect: cellular component
Evidence codes: IBA biological aspect of ancestor; IDA direct assay; IEA electronic annotation; ISO sequence orthology; ISS sequence or structural similarity

Genes annotated directly (20):
- Mttp (microsomal triglyceride transfer protein): located in, IDA PMID:15383310
- Cdhr5 (cadherin-related family member 5): located in, ISS; IEA; ISO
- Amn (amnion associated transmembrane protein): is active in, IEA; ISO | located in, ISO
- Adcy6 (adenylate cyclase 6): located in, IDA PMID:10866989
- Ezr (ezrin): located in, IDA PMID:11726633; IEA
- Nherf1 (NHERF family PDZ scaffold protein 1): located in, IDA PMID:11726633; IDA PMID:22904329
- Cd24 (CD24 molecule): located in, ISO
- Podxl (podocalyxin-like): is active in, IBA | located in, ISS; ISO
- Muc4 (mucin 4, cell surface associated): located in, IDA PMID:2674161
- Amn1 (antagonist of mitotic exit network 1 homolog): is active in, IEA; ISO
- Slc38a4 (solute carrier family 38, member 4): located in, ISS; IEA; ISO
- Slc26a2 (solute carrier family 26 member 2): located in, IDA PMID:20369363
- Slc6a6 (solute carrier family 6 member 6): located in, ISO
- Pdpn (podoplanin): located in, ISS; IEA; ISO
- Cubn (cubilin): is active in, ISO | located in, ISO
- Ctnnb1 (catenin beta 1): located in, ISO
- Pdzk1 (PDZ domain containing 1): located in, IDA PMID:22904329
- Scarb1 (scavenger receptor class B, member 1): located in, IDA PMID:14657200
- Si (sucrase-isomaltase): located in, IDA PMID:8410378
- Slc34a2 (solute carrier family 34 member 2): located in, IDA PMID:22904329

Genes annotated directly: located in, IEA (9):
Izumo1r, Dpep1, Prom1, Slc7a11, Ptprh, Msn, Rdx, Ceacam1, Prom2

Genes annotated directly: located in, IEA; ISO (6):
Cdhr2 Slc7a5 Itgav Ceacam20 Slc7a8 Itgb3

Shown not to apply (1):
- Hfe (homeostatic iron regulator): located in, IDA PMID:16208485
